Disease: dilated cardiomyopathy 1DD
Species: Xenopus tropicalis
Database: Alliance of Genome Resources disease annotations
Description: A dilated cardiomyopathy that has material basis in mutation in the RBM20 gene on chromosome 10q25.
Identifier: DOID:0110447
Synonyms: CMD1DD; RBM20-related condition; RBM20-related disorders
Parent terms: is a autosomal dominant disease; is a dilated cardiomyopathy
Evidence codes: IEA electronic annotation

Associated genes (1):
- rbm20 (RNA binding motif protein 20): implicated via orthology, IEA based on RBM20 (Hsa), Rbm20 (Mmu)
